Organism: Homo sapiens
Source: Enrichr library Rummagene signatures
Set type: gene sets mined from supplementary tables of open-access papers
Resource: https://rummagene.com/

Labelled down (12):
OSTF1, COL13A1, NANOG, NANOGP8, GGCT, LSM3, MAN2A1, MRPL23, KRT18, NANOGP1, TNFAIP6, MAL2

Set: PMC3145766-pone.0022856.s007.xlsx-Down-reg-overrep-bp-BINGO-Unnamed 40
Study: PMC3145766
